Disease: Taq1A POLYMORPHISM
Species: Homo sapiens
Database: DisGeNET, all sources
UMLS: C4694057
Class: Disease or Syndrome

Score 0.1 to 0.3 (2):
DRD2 ANKK1

Score below 0.1, mostly text-mined (7):
- COMT (catechol-O-methyltransferase)
- SLC6A4 (solute carrier family 6 member 4)
- CYP2D6 (cytochrome P450 family 2 subfamily D member 6 (gene/pseudogene))
- HTR2A (5-hydroxytryptamine receptor 2A)
- OPRM1 (opioid receptor mu 1)
- PRL (prolactin)
- SLC6A3 (solute carrier family 6 member 3)
